Pathway: Regulation of HSF1-mediated heat shock response
Species: Rattus norvegicus
Database: Reactome, Enrichment Map gene sets
Identifier: R-RNO-3371453.1
Note: members projected from human orthologs

Genes (62):
- Aaas (aladin WD repeat nucleoporin)
- Bag1 (BAG cochaperone 1)
- Bag2 (BAG cochaperone 2)
- Bag3 (BAG cochaperone 3)
- Bag4 (BAG cochaperone 4)
- Bag5 (BAG cochaperone 5)
- Dnajb1 (DnaJ heat shock protein family (Hsp40) member B1)
- Dnajb6 (DnaJ heat shock protein family (Hsp40) member B6)
- Dnajc2 (DnaJ heat shock protein family (Hsp40) member C2)
- Gsk3b (glycogen synthase kinase 3 beta)
- Hikeshi (heat shock protein nuclear import factor hikeshi)
- Hsf1 (heat shock transcription factor 1)
- Hspa12a (heat shock protein family A (Hsp70) member 12A)
- Hspa12b (heat shock protein family A (Hsp70) member 12B)
- Hspa13 (heat shock protein family A (Hsp70) member 13)
- Hspa14 (heat shock protein family A (Hsp70) member 14)
- Hspa1a (heat shock protein family A (Hsp70) member 1A)
- Hspa1b (heat shock protein family A (Hsp70) member 1B)
- Hspa1l (heat shock protein family A (Hsp70) member 1 like)
- Hspa2 (heat shock protein family A (Hsp70) member 2)
- Hspa4 (heat shock protein family A (Hsp70) member 4)
- Hspa5 (heat shock protein family A (Hsp70) member 5)
- Hspa8 (heat shock protein family A (Hsp70) member 8)
- Hspa9 (heat shock protein family A (Hsp70) member 9)
- Hsph1 (heat shock protein family H (Hsp110) member 1)
- Mapk1 (mitogen activated protein kinase 1)
- Mapk3 (mitogen activated protein kinase 3)
- Mapkapk2 (MAPK activated protein kinase 2)
- Ndc1 (NDC1 transmembrane nucleoporin)
- Nup107 (nucleoporin 107)
- Nup133 (nucleoporin 133)
- Nup153 (nucleoporin 153)
- Nup155 (nucleoporin 155)
- Nup160 (nucleoporin 160)
- Nup188 (nucleoporin 188)
- Nup205 (nucleoporin 205)
- Nup210 (nucleoporin 210)
- Nup214 (nucleoporin 214)
- Nup35 (nucleoporin 35)
- Nup37 (nucleoporin 37)
- Nup42 (nucleoporin 42)
- Nup43 (nucleoporin 43)
- Nup50 (nucleoporin 50)
- Nup54 (nucleoporin 54)
- Nup58 (nucleoporin 58)
- Nup62 (nucleoporin 62)
- Nup85 (nucleoporin 85)
- Nup88 (nucleoporin 88)
- Nup93 (nucleoporin 93)
- Nup98 (nucleoporin 98 and 96 precursor)
- Pom121 (POM121 transmembrane nucleoporin)
- Rae1 (ribonucleic acid export 1)
- Ranbp2 (RAN binding protein 2)
- Rpa1 (replication protein A1)
- Rpa2 (replication protein A2)
- Rpa3 (replication protein A3)
- Rps19bp1 (ribosomal protein S19 binding protein 1)
- Sec13 (SEC13, nuclear pore and COPII component)
- Sirt1 (sirtuin 1)
- St13 (ST13, Hsp70 interacting protein)
- Tpr (translocated promoter region, nuclear basket protein)
- Ywhae (tyrosine 3-monooxygenase/tryptophan 5-monooxygenase activation protein, epsilon)
